# iron ion transport

Organism: Rattus norvegicus
Source: Gene Ontology annotations
Aspect: biological process
Evidence codes: IBA biological aspect of ancestor; IDA direct assay; IEA electronic annotation; IMP mutant phenotype; ISO sequence orthology; ISS sequence or structural similarity; NAS non-traceable author statement; TAS traceable author statement

The directed movement of iron (Fe) ions into, out of or within a cell, or between cells, by means of some agent such as a transporter or pore.

Genes annotated directly (12):
- Tf (transferrin): acts upstream of or within, ISO | involved in, TAS PMID:12608731; IDA PMID:17373738; IEA; IBA; 1 more
- Meltf (melanotransferrin): involved in, IBA; IEA; ISO
- Ltf (lactotransferrin): involved in, IBA
- Slc40a1 (solute carrier family 40 member 1): acts upstream of or within, ISO | involved in, NAS PMID:12401946
- LOC120099305 (ferritin heavy chain-like): involved in, IEA; IBA
- Slc41a2 (solute carrier family 41 member 2): involved in, ISO
- Slc11a1 (solute carrier family 11 member 1): involved in, ISS; ISO
- Fth1 (ferritin heavy chain 1): acts upstream of or within, ISO | involved in, IEA; IBA
- Slc11a2 (solute carrier family 11 member 2): acts upstream of or within, ISO | involved in, IMP PMID:16091957; ISS; ISO
- ENSRNOG00000065765: involved in, IEA; IBA
- Fth1l1 (ferritin heavy chain 1 like 1): involved in, IEA; IBA
- Tfrc (transferrin receptor): involved in, IEA; ISO

Genes annotated directly: involved in, IEA (17):
4933416E14Rikl, Fthl17cl1, LOC120102993, Ftl1l2, Fthl17a, RGD1560203, Fthl17b, LOC100360087, Ftdc2, Ftmt, Fthl17fl, Ftl1, Ftl1l1, LOC108352322, Ftl1l5, LOC100362384, Ftl1l7

Genes annotated directly: acts upstream of or within, ISO (7):
Timd2, Sfxn1, Slc39a14, Mmgt1, B2m, Steap3, Nectin1

Further genes annotated to more specific terms (32):
Myo1b, Fxn, Dnm2, Hfe, Slc25a28, Slc25a37, Flvcr2, Snx3, Slco2b1, Slc39a8, Flvcr1, Rep15, Slc48a1, Mcoln2, Rab11b, Abcb6, Lcn2, Abcc5, Slc22a17, Arhgap1, Abcb7, Pgrmc2, Lmtk2, Mcoln1, Hif1a,
Steap2, Steap4, Slc46a1, Scara5, Cltc, Tfr2, Hpx

Identifier: GO:0006826
Synonyms: iron transport
Parent terms: is a transition metal ion transport
Child terms with annotated genes: iron import into cell (9); transferrin transport (12); iron ion transmembrane transport (20); iron coordination entity transport (12)
